Organism: Homo sapiens
Source: ChEA3 tissue library, fibroblast
Content: genes co-expressed with the factor in samples of this tissue

Co-expressed genes (300):
HOOK1, GPR27, AFDN, CKMT1B, CKMT1A, RP5-862P8.2, SLAIN1, RPRD1A, RBM11, LRATD2, PARP1, CDS1, DIPK1B, DSG2, JPH1, MEX3A, GSTM3P1, GPC3, MARCKSL1, EPB41, KLHL23, GOLGA2P7, CBX2, FNBP1L, BEX2,
VANGL2, ZNF204P, LAPTM4B, SPTBN2, RAC3, KDM1A, ZIC2, SEPTIN3, ATP8A1, STK26, CAMSAP3, FAM169A, PROK2, ADAM22, LIN28B, NUP210, IGF2BP1, DSC2, MYO3A, RIMS4, FGFR2, HAPLN2, DENND11, CELSR3, SLC16A9,
CDC25A, NUP205, HIC2, TOMM20, LRBA, FXYD6, HNRNPA1, STRBP, RHPN1, NALF2, PHF21B, MBTD1, MAP7, NELL2, BCOR, ANP32A, AGTPBP1, PPM1E, JPH3, TRIM24, ZBBX, CXADR, SERBP1, RCC2, AIF1L,
GRK3, TC2N, DDX17, TUBBP5, SMARCC1, GRIP1, CPVL, RP11-364B14.3, NASP, EMX1, NUDT10, HS6ST2, WSCD1, PNMA8A, NAP1L2, HOMER1, CDC7, KCNQ2, RPS2, LRRC8B, MERTK, SALL2, CUX2, CCDC88C, ADGRL1,
SINHCAF, ESRP1, SMARCA5, WNK2, F11R, TUBB2B, RCOR2, GLDC, IQGAP2, PLCH1, PRSS50, MAL2, CRYGD, RP6-24A23.6, CRIPTO, COL2A1, HMGB3, SMO, E2F6P4, CACHD1, ARL5B, SORL1, TET1, SNX10, CAMKV,
NSD1, BCL9, RMND5A, PHC1, OGDHL, NKAIN1, GABRB3, SEPHS1, ZBED10P, CHD7, POU4F1, PROM1, CNTNAP2, EPCAM, ADCY1, RP11-554D14.2, PDZD4, VRTN, PRSS45P, DENND1C, CACNA1B, USP9X, SPINK2, CDX2, MAPK4,
KIF1A, LRRN1, SLC7A3, BRSK2, COBL, RADX, JARID2, AMOT, L1TD1, MYCN, ISYNA1, LIN28A, CRYGFP, NIPSNAP1, ADD2, SBK1, ANKRD34B, SALL4, TOP2B, B4GALNT3, IRS4, BARHL2, RBM12, RPL4, VWDE,
USP44, HPCAL4, CECR2, CACNA2D2, MPP2, AKAP1, CRIP3, PDX1, PROKR1, RNF44, BEND4, TRIM71, HSD17B4, P2RY1, HNRNPC, RNF138, KHDRBS1, KIF21A, TEX15, DUSP16, ST6GALNAC3, PAICS, ACVR2B, ARID3B, KIF21B,
KDM5B, TICRR, YBX2, BEX5, N4BP3, ZNF678, NMU, TTC9, SYT6, COCH, ARVCF, VASH2, FZD3, LMTK3, B4GALT6, KDF1, GPC4, DUSP15, RYR2, ILF3, KDM6A, EMB, CRKL, SEMA6A, PALD1,
PRKCQ, RP11-83M16.4, NUP133, SNRPN, UGT3A2, KLHL14, CGN, TERF1, PDE7A, IL17RD, TAF4B, FRAT2, ARFGEF3, GRID2, PTPRZ1, CGNL1, KLHL4, TCEAL2, FREM2, LSR, GRIK5, PTPRD, SMARCD1, LINGO1, SLC16A1,
MYEF2, IGF2BP3, HNRNPU, FAM184A, CRABP1, ZNF24, MARK1, ASPNAT, NKX2-4, EIF4EBP2, CCNJ, NRARP, FAM131B, FLT4, HEY1, MED12L, FOXN4, CBS, CLEC4F, KCNK5, ADGRL2, CLDN6, PRDM13, CD24, ENHO,
EPB41L4B, ZNF768, ZIC3, PNMA3, U2SURP, HMX1, WNK3, SHISA8, DCP2, TMEM125, PPFIA3, PSIP1, C13orf42, CHST4, GALNT17, NBEAL2, FGFBP3, RHOXF1P3, NUP62CL, TMEM151B, RIMKLB, XKR7, TUNAR, CNOT1, UNG

Transcription factor: ZNF711 (ZFX family zinc finger ZNF711)
